Phenotype: decreased circulating free fatty acids level
Species: Mus musculus
Database: Mouse Genome Informatics, Mammalian Phenotype annotations of single-gene genotypes
Description: lower than normal levels of the fatty acids which occur in plasma as a result of lipolysis in adipose tissue or when plasma triacylglycerols are taken into tissues
Identifier: MP:0002702
Synonyms: decreased circulating free fatty acid level; decreased circulating non-esterified fatty acids level; decreased FFA level; decreased UFA level; decreased unesterified fatty acids level; reduced circulating free fatty acid level
Parent terms: is a abnormal circulating free fatty acids level; is a decreased fatty acids level

Genes whose perturbation gives this phenotype (114):
- Acacb (acetyl-Coenzyme A carboxylase beta): Acacb<tm1Sjw>/Acacb<tm1Sjw> PMID:11283375
- Acot13 (acyl-CoA thioesterase 13): Acot13<tm1Deco>/Acot13<tm1Deco> PMID:22345407
- Actb (actin, beta): Actb<tm3.1(Sirt1)Npa>/Actb<+> PMID:17877786
- Adck2 (aarF domain containing kinase 2): Adck2<tm1(KOMP)Vlcg>/Adck2<+> PMID:31480808
- Adra1b (adrenergic receptor, alpha 1b): Adra1b<tm1Cta>/Adra1b<tm1Cta> PMID:14581480
- Agpat2 (1-acylglycerol-3-phosphate O-acyltransferase 2): Agpat2<tm1Garg>/Agpat2<tm1Garg> PMID:19187773
- Ahsg (alpha-2-HS-glycoprotein): Ahsg<tm1Mbl>/Ahsg<tm1Mbl> PMID:12145157
- Angptl3 (angiopoietin-like 3): Angptl3<hypl>/Angptl3<hypl> PMID:11788823; Angptl3<tm1Kfuj>/Angptl3<tm1Kfuj> PMID:16508209
- Ap4e1 (adaptor-related protein complex AP-4, epsilon 1): Ap4e1<em1(IMPC)J>/Ap4e1<em1(IMPC)J>
- Apoa2 (apolipoprotein A-II): Apoa2<tm1Bres>/Apoa2<tm1Bres> PMID:8962133
- Asxl1 (ASXL transcriptional regulator 1): Asxl1<tm1a(EUCOMM)Wtsi>/Asxl1<+>
- Bbs12 (Bardet-Biedl syndrome 12): Bbs12<tm1.1Vmar>/Bbs12<tm1.1Vmar> PMID:22958920
- Bcat2 (branched chain aminotransferase 2, mitochondrial): Bcat2<tm1.2Clyn>/Bcat2<tm1.2Clyn> PMID:17767905
- Bloc1s2 (biogenesis of lysosomal organelles complex-1, subunit 2): Bloc1s2<tm1.1(KOMP)Mbp>/Bloc1s2<+>
- Bscl2 (BSCL2 lipid droplet biogenesis associated, seipin): Bscl2<tm1.1Lchan>/Bscl2<tm1.1Lchan> PMID:22269949; Bscl2<tm1Geno>/Bscl2<tm1Geno> PMID:23680914
- C1qtnf1 (C1q and tumor necrosis factor related protein 1): C1qtnf1<tm1Lex>/C1qtnf1<tm1Lex> PMID:27555298
- C2cd5 (C2 calcium-dependent domain containing 5): C2cd5<Gt(IST12020E4)Tigm>/C2cd5<Gt(IST12020E4)Tigm> PMID:29378832
- C3 (complement component 3): C3<tm1Crr>/C3<tm1Crr> PMID:23074214
- C3ar1 (complement component 3a receptor 1): C3ar1<tm1Cge>/C3ar1<tm1Cge> PMID:23074214
- C5ar1 (complement component 5a receptor 1): C5ar1<tm1Cge>/C5ar1<tm1Cge> PMID:23074214
- Cacna2d3 (calcium channel, voltage-dependent, alpha2/delta subunit 3): Cacna2d3<tm1b(KOMP)Wtsi>/Cacna2d3<+>
- Cbl (Cbl proto-oncogene): Cbl<tm1Ddlb>/Cbl<tm1Ddlb> PMID:15520865; Cbl<tm1Ddlb>/Cbl<tm2Wlan> PMID:17130487
- Cc2d1b (coiled-coil and C2 domain containing 1B): Cc2d1b<tm1a(KOMP)Wtsi>/Cc2d1b<tm1a(KOMP)Wtsi>; Cc2d1b<tm1a(KOMP)Wtsi>/Cc2d1b<+>
- Ccl2 (C-C motif chemokine ligand 2): Ccl2<tm1Rol>/Ccl2<tm1Rol> PMID:16691291
- Ccny (cyclin Y): Ccny<tm1.1Smoc>/Ccny<tm1.1Smoc> PMID:26161966
- Cdk15 (cyclin dependent kinase 15): Cdk15<tm1b(KOMP)Wtsi>/Cdk15<tm1b(KOMP)Wtsi>
- Ceacam16 (CEA cell adhesion molecule 16): Ceacam16<tm1.1(KOMP)Wtsi>/Ceacam16<tm1.1(KOMP)Wtsi>
- Cebpb (CCAAT/enhancer binding protein beta): Cebpb<tm1Vpo>/Cebpb<tm1Vpo> PMID:10747954
- Cenpo (centromere protein O): Cenpo<tm1b(KOMP)Mbp>/Cenpo<+>
- Ces1d (carboxylesterase 1D): Ces1d<tm1Reli>/Ces1d<tm1Reli> PMID:20197051
- Chd7 (chromodomain helicase DNA binding protein 7): Chd7<Whi>/Chd7<+> PMID:36232804
- Chn1 (chimerin 1): Chn1<tm1.1(KOMP)Vlcg>/Chn1<tm1.1(KOMP)Vlcg>
- Cideb (cell death-inducing DNA fragmentation factor, alpha subunit-like effector B): Cideb<tm1Pli>/Cideb<tm1Pli> PMID:17646209
- Cidec (cell death-inducing DFFA-like effector c): Cidec<tm1Pli>/Cidec<tm1Pli> PMID:18682832
- Cldn12 (claudin 12): Cldn12<tm1.1(KOMP)Vlcg>/Cldn12<tm1.1(KOMP)Vlcg> PMID:31511021
- Cldn19 (claudin 19): Cldn19<tm1.1(KOMP)Vlcg>/Cldn19<tm1.1(KOMP)Vlcg>
- Crbn (cereblon): Crbn<tm1Csp>/Crbn<tm1Csp> PMID:23349485
- Crebbp (CREB binding protein): Crebbp<Gt(U-San)112Imeg>/Crebbp<+> PMID:11818964
- Crhr2 (corticotropin releasing hormone receptor 2): Crhr2<tm1Klee>/Crhr2<tm1Klee> PMID:12746321
- Crtc3 (CREB regulated transcription coactivator 3): Crtc3<tm1Mmy>/Crtc3<tm1Mmy> PMID:21164481
- Ctf1 (cardiotrophin 1): Ctf1<tm1Msd>/Ctf1<tm1Msd> PMID:21803294
- Cyb5d1 (cytochrome b5 domain containing 1): Cyb5d1<tm1.1(KOMP)Vlcg>/Cyb5d1<tm1.1(KOMP)Vlcg>
- Dbn1 (drebrin 1): Dbn1<tm1b(KOMP)Wtsi>/Dbn1<+>
- Dgat2 (diacylglycerol O-acyltransferase 2): Dgat2<tm1Far>/Dgat2<tm1Far> PMID:14668353
- Diaph3 (diaphanous related formin 3): Diaph3<tm1b(KOMP)Mbp>/Diaph3<+>
- Dip2b (disco interacting protein 2 homolog B): Dip2b<tm1a(EUCOMM)Wtsi>/Dip2b<+>
- Dnajc15 (DnaJ heat shock protein family (Hsp40) member C15): Dnajc15<Gt(RRN226)Byg>/Dnajc15<Gt(RRN226)Byg> PMID:23530063
- Dop1b (DOP1 leucine zipper like protein B): Dop1b<tm1a(EUCOMM)Wtsi>/Dop1b<tm1a(EUCOMM)Wtsi>
- Dpy19l3 (dpy-19 like C-mannosyltransferase 3): Dpy19l3<tm1a(EUCOMM)Wtsi>/Dpy19l3<tm1a(EUCOMM)Wtsi>
- Dusp1 (dual specificity phosphatase 1): Dusp1<tm1Brv>/Dusp1<tm1Brv> PMID:16814733
- Ehd2 (EH-domain containing 2): Ehd2<tm1.1Cbm>/Ehd2<tm1.1Cbm>
- Emid1 (EMI domain containing 1): Emid1<tm1a(EUCOMM)Wtsi>/Emid1<tm1a(EUCOMM)Wtsi>
- Fgf21 (fibroblast growth factor 21): Fgf21<tm1Nit>/Fgf21<tm1Nit> PMID:19589869
- Fgl1 (fibrinogen-like protein 1): Fgl1<tm1Cuko>/Fgl1<tm1Cuko> PMID:23483972
- Foxo1 (forkhead box O1): Foxo1<tm2.1Dac>/Foxo1<tm2.1Dac> PMID:22055502
- Hnf4a (hepatic nuclear factor 4, alpha): Hnf4a<tm2.1Mwei>/Hnf4a<tm2.1Mwei> PMID:16498401
- Hspb3 (heat shock protein family B (small) member 3): Hspb3<tm1.1(KOMP)Vlcg>/Hspb3<tm1.1(KOMP)Vlcg>
- Igf2bp2 (insulin-like growth factor 2 mRNA binding protein 2): Igf2bp2<tm1Mini>/Igf2bp2<tm1Mini> PMID:25863250
- Inpp5k (inositol polyphosphate 5-phosphatase K): Inpp5k<tm1Brd>/Inpp5k<+> PMID:18573875
- Inppl1 (inositol polyphosphate phosphatase-like 1): Inppl1<tm1Glas>/Inppl1<tm1Glas> PMID:15654325
- Irf8 (interferon regulatory factor 8): Irf8<tm1b(KOMP)Wtsi>/Irf8<tm1b(KOMP)Wtsi>
- Kif26b (kinesin family member 26B): Kif26b<tm2b(KOMP)Wtsi>/Kif26b<+>
- Krt7 (keratin 7): Krt7<tm1b(KOMP)Wtsi>/Krt7<tm1b(KOMP)Wtsi>
- Lipe (lipase E, hormone sensitive type): Lipe<tm1Ishi>/Lipe<tm1Ishi> PMID:10639158; Lipe<tm1Rze>/Lipe<tm1Rze> PMID:12865325
- Lpin2 (lipin 2): Lpin2<tm1Reue>/Lpin2<tm1Reue> PMID:22908270
- Mier1 (MEIR1 treanscription regulator): Mier1<tm1a(EUCOMM)Wtsi>/Mier1<tm1a(EUCOMM)Wtsi>
- Mindy1 (MINDY lysine 48 deubiquitinase 1): Mindy1<tm1a(EUCOMM)Wtsi>/Mindy1<tm1a(EUCOMM)Wtsi>
- Mir22 (microRNA 22): Mir22<tm1Boet>/Mir22<tm1Boet> PMID:28314781
- Mlxipl (MLX interacting protein-like): Mlxipl<tm1Kuy>/Mlxipl<tm1Kuy> PMID:15118080
- Mmp8 (matrix metallopeptidase 8): Mmp8<tm1.1(KOMP)Vlcg>/Mmp8<tm1.1(KOMP)Vlcg>
- Mpzl3 (myelin protein zero-like 3): Mpzl3<tm1Tacz>/Mpzl3<tm1Tacz> PMID:23715724
- Ncald (neurocalcin delta): Ncald<tm1.1(KOMP)Vlcg>/Ncald<tm1.1(KOMP)Vlcg>
- Ncoa3 (nuclear receptor coactivator 3): Ncoa3<tm1Jxu>/Ncoa3<tm1Jxu> PMID:18957541
- Nfkbid (nuclear factor of kappa light polypeptide gene enhancer in B cells inhibitor, delta): Nfkbid<tm1a(EUCOMM)Wtsi>/Nfkbid<+>
- Nr1h4 (nuclear receptor subfamily 1, group H, member 4): Nr1h4<tm1.1Mbj>/Nr1h4<tm1.1Mbj> PMID:23700488
- Nsun2 (NOL1/NOP2/Sun domain family member 2): Nsun2<tm1a(EUCOMM)Wtsi>/Nsun2<tm1a(EUCOMM)Wtsi> PMID:24652767
- Nuak2 (NUAK family, SNF1-like kinase, 2): Nuak2<tm1Esu>/Nuak2<+> PMID:18307533
- Or4m1 (olfactory receptor family 4 subfamily M member 1): Or4m1<em1Tshu>/Or4m1<em1Tshu> PMID:31230984
- Osm (oncostatin M): Osm<tm1b(KOMP)Wtsi>/Osm<tm1b(KOMP)Wtsi>
- Palb2 (partner and localizer of BRCA2): Palb2<tm1.1(KOMP)Vlcg>/Palb2<+>
- Phyh (phytanoyl-CoA hydroxylase): Phyh<tm1Safe>/Phyh<tm1Safe> PMID:19004801
- Pitx3 (paired-like homeodomain transcription factor 3): Pitx3<tm1.1(KOMP)Vlcg>/Pitx3<tm1.1(KOMP)Vlcg>
- Plaat3 (phospholipase A and acyltransferase 3): Plaat3<tm1.1Hsul>/Plaat3<tm1.1Hsul> PMID:19136964
- Plin2 (perilipin 2): Plin2<tm1.1Asg>/Plin2<tm1.1Asg> PMID:23402988
- Pnpla2 (patatin-like phospholipase domain containing 2): Pnpla2<tm1Rze>/Pnpla2<tm1Rze> PMID:16675698; Pnpla2<tm1Rze>/Pnpla2<tm1Rze> PMID:21857651
- Pon3 (paraoxonase 3): Pon3<tm1Dmsh>/Pon3<tm1Dmsh> PMID:25477283
- Pparg (peroxisome proliferator activated receptor gamma): Pparg<tm1Laz>/Pparg<tm1Laz> PMID:14536066
- Ppargc1b (peroxisome proliferative activated receptor, gamma, coactivator 1 beta): Ppargc1b<tm1.1Rev>/Ppargc1b<tm1.1Rev> PMID:17360356
- Ppm1l (protein phosphatase 1 (formerly 2C)-like): Ppm1l<tm1Dgen>/Ppm1l<tm1Dgen> PMID:18344982
- Prep (prolyl endopeptidase): Prep<tm1b(KOMP)Wtsi>/Prep<+>
- Pycr1 (pyrroline-5-carboxylate reductase 1): Pycr1<tm1.1(KOMP)Vlcg>/Pycr1<tm1.1(KOMP)Vlcg>
- Rarres2 (retinoic acid receptor responder (tazarotene induced) 2): Rarres2<tm1Yktk>/Rarres2<tm1Yktk> PMID:22355640
- Resp18 (regulated endocrine-specific protein 18): Resp18<tm1.1(KOMP)Vlcg>/Resp18<tm1.1(KOMP)Vlcg>
- Rfc1 (replication factor C (activator 1) 1): Rfc1<tm1b(KOMP)Mbp>/Rfc1<+>
- Rint1 (RAD50 interactor 1): Rint1<tm1b(KOMP)Wtsi>/Rint1<+>
- Rnf169 (ring finger protein 169): Rnf169<tm1a(EUCOMM)Hmgu>/Rnf169<tm1a(EUCOMM)Hmgu>
- Rock2 (Rho-associated coiled-coil containing protein kinase 2): Rock2<tm1Zpj>/Rock2<+> PMID:25910808
- Rpa1 (replication protein A1): Rpa1<tm1b(KOMP)Wtsi>/Rpa1<+>
- Sar1b (secretion associated Ras related GTPase 1B): Sar1b<tm1a(EUCOMM)Wtsi>/Sar1b<+>
- Scp2 (sterol carrier protein 2, liver): Scp2<tm1Usee>/Scp2<tm1Usee> PMID:9553048
- Scube3 (signal peptide, CUB domain, EGF-like 3): Scube3<m1Mhda>/Scube3<m1Mhda> PMID:27815347
- Sec24a (SEC24 homolog A, COPII coat complex component): Sec24a<tm1a(KOMP)Wtsi>/Sec24a<tm1a(KOMP)Wtsi>
- Ska2 (spindle and kinetochore associated complex subunit 2): Ska2<tm1b(KOMP)Wtsi>/Ska2<+>
- Slc27a5 (solute carrier family 27 (fatty acid transporter), member 5): Slc27a5<tm1Asta>/Slc27a5<tm1Asta> PMID:16618416
- Slc2a4 (solute carrier family 2 (facilitated glucose transporter), member 4): Slc2a4<tm1Mch>/Slc2a4<tm1Mch> PMID:7675081
- Slc6a3 (solute carrier family 6 (neurotransmitter transporter, dopamine), member 3): Slc6a3<tm1b(KOMP)Wtsi>/Slc6a3<+>
- Snf8 (SNF8, ESCRT-II complex subunit, homolog (S. cerevisiae)): Snf8<tm1a(EUCOMM)Wtsi>/Snf8<+>
- Snrk (SNF related kinase): Snrk<tm1Rra>/Snrk<tm1Rra> PMID:25505152
- Sorbs2 (sorbin and SH3 domain containing 2): Sorbs2<tm1.1(KOMP)Mbp>/Sorbs2<tm1.1(KOMP)Mbp>
- Stard10 (StAR related lipid transfer domain containing 10): Stard10<tm1Saaa>/Stard10<tm1Saaa> PMID:23200860
- Tpgs2 (tubulin polyglutamylase complex subunit 2): Tpgs2<tm1.1(KOMP)Vlcg>/Tpgs2<tm1.1(KOMP)Vlcg>
- Ucp1 (uncoupling protein 1 (mitochondrial, proton carrier)): Ucp1<tm1Kz>/Ucp1<tm1Kz> PMID:12569166
- Ucp3 (uncoupling protein 3 (mitochondrial, proton carrier)): Ucp3<tm1Rei>/Ucp3<tm1Rei> PMID:10748195
- Zbtb32 (zinc finger and BTB domain containing 32): Zbtb32<tm1b(KOMP)Mbp>/Zbtb32<tm1b(KOMP)Mbp>
